Compound: methylergonovine
Species: Homo sapiens
Database: DSigDB
Evidence: PubChem bioassay activity

Targets (11):
- ALDH1A1 (aldehyde dehydrogenase 1 family member A1): Potency 3.5481 uM
- DRD1 (dopamine receptor D1): Potency 0.0052 uM; Potency 0.4467 uM
- DRD3 (dopamine receptor D3)
- EHMT2 (euchromatic histone lysine methyltransferase 2): Potency 14.1254 uM
- HTR1E (5-hydroxytryptamine receptor 1E)
- HTR1F (5-hydroxytryptamine receptor 1F)
- HTR2A (5-hydroxytryptamine receptor 2A)
- HTR2B (5-hydroxytryptamine receptor 2B)
- HTR2C (5-hydroxytryptamine receptor 2C)
- RGS4 (regulator of G protein signaling 4): Potency 15.003 uM
- VDR (vitamin D receptor): Potency 14.1254 uM
